GO term: regulation of stem cell proliferation
Species: Bos taurus
Database: Gene Ontology annotations
Description: Any process that modulates the frequency, rate or extent of stem cell proliferation. A stem cell is a cell that retains the ability to divide and proliferate throughout life to provide progenitor cells that can differentiate into specialized cells.
Identifier: GO:0072091
Parent terms: is a regulation of cell population proliferation
Regulates: regulates stem cell proliferation
Child terms with annotated genes: regulation of hematopoietic stem cell proliferation (5); regulation of mesenchymal stem cell proliferation (2); negative regulation of stem cell proliferation (4); positive regulation of stem cell proliferation (13)
Aspect: biological process
Evidence codes: IBA biological aspect of ancestor; IEA electronic annotation; ISS sequence or structural similarity

Genes annotated directly (3):
- YAP1 (Yes1 associated transcriptional regulator): involved in, IBA
- HMGB2 (high mobility group box 2): involved in, ISS; IEA
- AGO3 (argonaute RISC catalytic component 3): involved in, IEA

Further genes annotated to more specific terms (19):
ACE, CCNE1, EIF2AK2, EPCAM, FBLN1, FERMT1, GJA1, HMGA2, KAT7, KDF1, KDM1A, MIR320A-1, MIR320A-2, NR2E1, PTPRC, TERT, TGFB1, THPO, TSC22D1
